Organism: Homo sapiens
Source: miEAA, GO Annotations indirect mature

microRNAs (2):
- hsa-miR-335-5p
- hsa-miR-421

microRNA set: regulation protein catabolic process at presynapse (GO:0140251)
